RPS17
Homo sapiens, miEAA, miRTarBase mature

microRNAs (16):
hsa-miR-369-3p hsa-miR-4433a-5p hsa-miR-655-3p hsa-miR-615-3p hsa-miR-5692a hsa-miR-30d-5p hsa-miR-148a-3p hsa-miR-16-5p hsa-miR-4433b-5p hsa-miR-4687-3p hsa-miR-320a-3p hsa-miR-30a-5p hsa-miR-374c-5p hsa-miR-4646-3p hsa-miR-6755-3p hsa-miR-222-3p
